# ZNF280B (zinc finger protein 280B)

Organism: Homo sapiens
Source: ChEA3, Enrichr query co-occurrence library
Content: the 300 genes that most often appear with the factor in gene lists submitted for enrichment analysis

Co-occurring genes (299):
NCOA3, EGR1, HOOK1, AURKB, DPYSL2, FZD9, DLEC1, PKN1, HHAT, PDPK1, LRIG1, BHLHE40, HOOK2, LGALSL, SERPINB8, CHEK2, TXNIP, AKAP12, LPAR1, GNPDA1, FANCA, POLR1B, BCL2L11, PXDN, CELSR1,
ABCB1, BTG2, PIGU, DDIT4, MELTF, CCND2, SLC7A11, CDK6, THBS1, SESN3, CCND1, POLR2D, MAP1B, ITM2C, ARL4C, OSER1, BCAT1, MLF2, KLF4, FOS, SMIM29, BCL2, MKI67, POPDC1, SOCS2,
VSIG2, DDR2, CHAC1, KPNA2, FEM1C, PTP4A3, CCN2, MRTFA, PRNP, MYH10, B4GALT6, EPHA4, RRM2, PLPPR3, ATF3, DUSP12, PSAT1, ITGA6, SLC22A5, UCHL1, GDF15, DAPK1, SLC2A3, FGFR1, SRCAP,
CDKN1A, CHD6, GRK3, IRS2, PCDHB16, REEP1, METAP2, PPARGC1A, SLC7A5, YOD1, PCDH7, TIAM1, SLC2A1, HECA, RRAGD, SNX10, CITED2, MYC, FN1, BIRC5, BCL11B, VEGFA, INSIG1, LDLR, CCNB1,
STC2, SACS, TOP2A, CXCL10, POLR1G, DUSP6, PRKAR2B, NETO2, PIK3R1, PRC1, BCL11A, TP53INP1, GADD45B, MBNL1, RGS2, GATD3, CTDSP2, RIPOR2, ASNS, CPEB1, EGFR, ETV1, NDRG1, AMIGO2, DEPDC1,
PBK, BRCA2, NR2F2, TET1, CDC6, VLDLR, SLC20A1, SGK1, EPAS1, PRKCSH, CSTB, TFRC, LCOR, PRKCB, SERPINE2, KLF2, CDC25A, ZNF711, IER3, ZEB1, TCF7L2, ASPM, TRIM2, NR4A3, IGF1R,
LBR, E2F1, CCNA2, CACNA1A, ADM, DUSP4, PITRM1, CLU, MYBL2, COLEC11, IRS1, JUN, IGF2BP3, SYT1, PLK2, CADPS, SERPINE1, CD44, SOCS3, AURKA, PIK3R3, PEG10, IGFBP3, ITGB8, IRF4,
ARRDC3, ENC1, BASP1, MAPK1, CYP1B1, HMGCS1, NELL2, CHD7, PLK1, ID4, MCAM, CDCA7, BNC2, PSD3, CNKSR2, TIMP3, CPEB4, EGR3, ZFPM2, ST6GAL1, TGFB2, PTGS2, BDNF, PHGDH, PLPP6,
ERRFI1, MYADM, NPTX1, CPA4, ABCA1, TPM1, NT5E, TRIB2, F2R, PRICKLE1, POLK, CXCL8, PLCB4, BACH2, SEMA3A, UBASH3B, TNFAIP3, MMD, GJD3, NTRK2, SOX4, FAM169A, CDC20, CDCA8, CXXC1,
ARRDC4, WEE1, ETS1, MYO5A, CDK1, ATXN1, KLF6, KCTD12, OXR1, CABLES1, NMNAT2, ITPKB, CENPE, SLC1A5, SLC16A9, ADAMTS1, NIBAN1, IGFBP5, RUNX1T1, NFIB, ID3, ZFHX3, SFRP1, H2AX, NRCAM,
SALL2, NCALD, YPEL1, E2F2, ZBTB18, FZD7, RGS16, CELF2, NR4A2, PARD6B, CAMK2N1, PDE3B, NRIP3, XK, PLXNC1, VCAN, EDNRB, SLC8A1, THBS2, HBEGF, PMAIP1, AKT3, VANGL1, TENT5C, CADPS2,
STOX2, INPP4B, RORA, UPP1, CBX2, HDAC9, KIF21A, LONP1, EFNA2, DUSP2, HSPA4L, LHFPL3, PDK4, PIM2, PDK3, COL1A1, TUBB2A, NEDD4L, NABP1, KIF5C, CYBRD1, PPARG, LGALS12, FAM43A
